# Waardenburg syndrome type 2A

Organism: Rattus norvegicus
Source: Rat Genome Database disease ontology annotations
Evidence codes: ISO sequence orthology; ISS sequence or structural similarity

A Waardenburg syndrome characterized by pigmentary abnormalities of the hair, skin, and eyes, congenital sensorineural hearing loss, and absence of lateral displacement of the inner canthus of each eye that has material basis in heterozygous mutation in the MITF gene on chromosome 3p13.

Genes annotated directly (1):
- Mitf (melanocyte inducing transcription factor): ISO from CTD; ISO from OMIM; ISO from ClinVar PMID:10578055; 1 more

Identifier: DOID:0110950
Synonyms: Waardenburg syndrome, type IIA; Waardenburg syndrome without dystopia canthorum; WS2A
Parent terms: is a digenic disease; is a Waardenburg Syndrome Type 2
